Gene list: synthetases
Species: Homo sapiens
Database: Harmonizome dataset GeneRIF Biological Term Annotations
Set type: biological term
Association: gene-biological term associations from literature-supported statements describing functions of genes
Measurement: association by literature curation

Genes (17):
CD36, YARS1, LGSN, ACSL1, YARS2, SLC27A4, DARS2, POLG, OAS1, FARS2, CXCL10, ATF6, CCL20, WARS1, ORMDL3, MMP9, PTGDS
